Cerebral Primitive Neuroectodermal Tumor
Homo sapiens, Harmonizome dataset DisGeNET Gene-Disease Associations

Link: https://www.disgenet.org/browser/0/1/0/C0751675
Set type: disease
Association: gene-disease associations curated from genetic association studies
Measurement: genetic association by data aggregation from genome-wide association and other genetic association studies

Genes (9):
- EWSR1 (EWS RNA binding protein 1)
- HES1 (hes family bHLH transcription factor 1)
- HEY1 (hes related family bHLH transcription factor with YRPW motif 1)
- MSH2 (mutS homolog 2)
- NOTCH2 (notch receptor 2)
- PMS2 (PMS1 homolog 2, mismatch repair system component)
- PON1 (paraoxonase 1)
- PTCH1 (patched 1)
- SMO (smoothened, frizzled class receptor)
